GO term: tRNA (guanosine(34)-2'-O-ribose)-methyltransferase activity
Species: Dictyostelium discoideum
Database: Gene Ontology annotations
Description: Catalysis of the reaction: guanosine(34) in tRNA + S-adenosyl-L-methionine = 2'-O-methylguanosine(34) in tRNA + H+ + S-adenosyl-L-homocysteine.
Identifier: GO:0106340
Synonyms: tRNA (guanosine(34)-2'-O)-methyltransferase activity
Parent terms: is a tRNA (guanine) methyltransferase activity
Aspect: molecular function
Evidence codes: IBA biological aspect of ancestor; ISS sequence or structural similarity

Genes annotated directly (1):
- fsjA (rRNA -methyltransferase): enables, ISS; IBA
